# calcium:proton antiporter complex

Organism: Arabidopsis thaliana
Source: Gene Ontology annotations
Aspect: cellular component
Evidence codes: IEA electronic annotation; IPI physical interaction

A protein complex that enables the transfer of a solute or solutes from one side of a membrane to the other according to the reaction: Ca2+(in) + H+(out) = Ca2+(out) + H+(in).

Genes annotated directly (2):
- CAX3 (cation exchanger 3): part of, IPI PMID:28645169; IEA
- CAX1 (cation exchanger 1): part of, IPI PMID:28645169; IEA

Identifier: GO:0061993
Parent terms: is a transmembrane transporter complex
